Organism: Homo sapiens
Source: Enrichr library Rummagene transcription factors
Set type: gene sets mined from supplementary tables of open-access papers
Resource: https://rummagene.com/

Genes (113):
AMACR KIR2DS2 HBA1 KIR2DS1 CCR7 KIR2DL3 SEMA4F HPSE DMKN FSTL1 KIR2DL5A MEIS1 IL1RAPL2 SHMT2 TUBB6 ATOX1 MRC2 KIR3DL2 EFHC2 ELANE THBS1 CAPN5 GNPDA1 KIR3DL1 KIR2DL5B
B4GALNT4 SLC20A1 DACH1 FCRL2 EMP1 BBX CCBE1 EVL IL15 SRGAP2 RBMS1 STRBP FCRL1 MS4A6E HTATIP2 CD8B HEMGN MAPK10 HSPA4 GCA TPD52L1 MGST1 SLC30A4 NF1 MMRN1
KIR3DL3 CBX5 FGD4 LMTK1 PLCG2 PLIN2 AADACL4 FAM193B CHST13 IDH1 PSD3 SLC2A1 H2AC18 KIR3DP1 PID1 KIR3DS1 HBA2 MS4A6A PROX2 SOX7 BMP2K SQOR DMTN DHX9 GRB10
NKG7 PLA2G4C ICOS CR2 CD8B2 NHP2 KIR2DL4 CYB561 PANX2 SNX8 KIR2DS3 CD19 CFL1 KIR2DL1 KIR2DS4 GPR18 ITPR1 KIR2DS5 CRIP3 CA13 KIR2DP1 KIR2DL2 H2AC19 PDGFC SLC31A2
GLUL MCEMP1 PLOD2 WNK3 PDZK1IP1 CYTH1 EVA1B PDE4DIP TTK ITM2A LPXN CD9 TRA2A

Gene set: PMC6962646-mmc2.xlsx-StemCell Genesets 2018-HMGA1 HMGA1
Study: PMC6962646
